GO term: metanephric proximal straight tubule development
Species: Canis lupus familiaris
Database: Gene Ontology annotations
Description: The process whose specific outcome is the progression of the metanephric proximal straight tubule over time, from its formation to the mature structure. The metanephric proximal straight tubule is the part of the metanephric descending limb that extends from the metanephric proximal convoluted tubule to the metanephric descending thin tubule.
Identifier: GO:0072230
Synonyms: metanephric S3 development
Parent terms: is a proximal straight tubule development; is a metanephric nephron tubule development; part of metanephric proximal tubule development
Aspect: biological process
Evidence codes: IEA electronic annotation

Genes annotated directly (1):
- AQP1 (aquaporin 1): involved in, IEA
